Disease: nemaline myopathy 2
Species: Rattus norvegicus
Database: Alliance of Genome Resources disease annotations
Description: A nemaline myopathy that has material basis in homozygous or compound heterozygous mutation in the NEB gene on chromosome 2q23.
Identifier: DOID:0110928
Synonyms: congenital myopathy 2; NEM2; nemaline myopathy 2, autosomal recessive; nemaline myopathy caused by mutation in the nebulin gene; nemaline myopathy, NEB-related; nemaline myopathy type 2
Parent terms: is a autosomal recessive disease; is a nemaline myopathy
Evidence codes: IEA electronic annotation

Associated genes (1):
- Neb (nebulin): implicated via orthology, IEA based on NEB (Hsa), Neb (Mmu)
